Cholinesterase family
Homo sapiens, HGNC gene groups

Cholinesterases may be classified as acetylcholinesterase (EC 3.1.1.7) and butyrylcholinesterase (EC 3.1.1.8) on the basis of differential specificity for acetylcholine and butyrylcholine hydrolysis. Several inhibitors have also been shown to be selective for one of the two enzymes. AChEs are primarily associated with nerve and muscle, typically with localization at synaptic contacts, while BChE is synthesized in the liver with substantial amounts appearing in serum. References: PMID:1999397.

Identifier: HGNC group 3435

Members (2):
- BCHE (butyrylcholinesterase)
- ACHE (acetylcholinesterase (Yt blood group))
